Organism: Drosophila melanogaster
Source: FlyEnrichr library GO Biological Process GeneRIF
Set type: genes linked to the term through PubMed papers that mention both

Genes (10):
Spc25, gammaTub37C, DCTN1-p150, Klp10A, cmet, chb, Cdlc2, asp, BubR1, polo

Set: attachment of mitotic spindle microtubules to kinetochore (GO:0051315)
